tau protein binding
Homo sapiens, Harmonizome dataset GO Molecular Function Annotations 2015

Interacting selectively and non-covalently with tau protein. tau is a microtubule-associated protein, implicated in Alzheimer's disease, Down Syndrome and ALS. (Gene Ontology, GO_0048156)

Link: http://amigo.geneontology.org/amigo/term/GO:0048156
Set type: molecular function

Genes (9):
S100B, BIN1, SNCA, AATF, FKBP4, APOE, HDAC6, DYRK1A, GSK3B
